Organism: Xenopus tropicalis
Source: Gene Ontology annotations
Aspect: molecular function
Evidence codes: IBA biological aspect of ancestor; IEA electronic annotation; ISS sequence or structural similarity

Genes annotated directly (6):
- actr2 (ARP2 actin-related protein 2 homolog): contributes to, IBA
- actr3 (ARP3 actin-related protein 3 homolog): contributes to, IBA
- arpc3: contributes to, IBA
- cfl1 (cofilin 1 (non-muscle)): enables, ISS; IBA
- cfl2 (cofilin 2 (non-muscle)): enables, ISS; IBA
- wdr1 (WD repeat domain 1): enables, ISS

Genes annotated directly: enables, IEA; IBA (44):
- gsn (gelsolin)
- capg
- LOC100485637 (myosin-7)
- ermn (ermin)
- shroom4 (shroom family member 4)
- LOC100495065 (myosin-3)
- lcp1 (lymphocyte cytosolic protein 1 (L-plastin))
- vil1 (villin 1)
- myh9 (myosin heavy chain 9)
- myh15 (myosin heavy chain 15)
- myh8 (myosin, heavy chain 8, skeletal muscle, perinatal)
- pls3 (plastin 3)
- fscn2 (fascin actin-bundling protein 2, retinal)
- LOC101730386 (myosin-4-like)
- svil (supervillin)
- LOC100495212 (myosin-4-like)
- hip1r (huntingtin interacting protein 1 related)
- myh2 (myosin, heavy chain 2, skeletal muscle, adult)
- neb (nebulin)
- LOC100493121 (myosin-4)
- shroom2 (shroom family member 2)
- myh4 (myosin, heavy chain 4, skeletal muscle)
- pls1 (plastin 1)
- LOC100496020 (adseverin)
- scin (scinderin)
- LOC100495802 (myosin-4-like)
- nrap (nebulin related anchoring protein)
- myh13 (myosin, heavy chain 13, skeletal muscle)
- fscn1 (fascin actin-bundling protein 1)
- hip1 (huntingtin interacting protein 1)
- myo6 (myosin VI)
- myh3 (myosin, heavy chain 3, skeletal muscle, embryonic)
- LOC100495968 (myosin-4)
- shroom1 (shroom family member 1)
- LOC100493774 (myosin-10)
- ctnna1 (catenin alpha 1)
- avil (advillin)
- nebl (nebulette)
- myh11 (myosin heavy chain 11)
- shroom3 (shroom family member 3)
- flii
- ctnna2 (catenin alpha 2)
- vill (villin like)
- myh7b (myosin, heavy chain 7B, cardiac muscle, beta)

Genes annotated directly: enables, IEA (11):
- ctnna3 (catenin alpha 3)
- ctnnal1 (catenin alpha-like 1)
- flna (filamin A)
- flnb (filamin B)
- flnc (filamin C)
- myh4l (myosin heavy chain 4 like)
- myh6 (myosin, heavy chain 6, cardiac muscle, alpha)
- myh7l (myosin, heavy chain 7, cardiac muscle, beta)
- tln1 (talin 1)
- tln2 (talin 2)
- vcl (vinculin)

Genes annotated directly: enables, IBA (108):
- abitram
- ablim1
- ablim2
- ablim3
- actn1 (actinin alpha 1)
- actn2 (actinin alpha 2)
- actn3 (actinin alpha 3)
- actn4 (actinin alpha 4)
- add1 (adducin 1)
- add2 (adducin 2)
- add3 (adducin 3)
- aif1l (allograft inflammatory factor 1-like)
- arpc1a
- arpc1b
- arpc2
- arpc4
- capza1
- capza2
- capzb
- clmn (calmin)
- cnn1 (calponin)
- cnn2 (calponin)
- cnn3 (calponin 3, acidic)
- coro1a
- coro1c (coronin 1C)
- coro2a (coronin 2A)
- coro2b
- coro6 (coronin 6)
- coro7 (coronin 7)
- cotl1 (coactosin-like F-actin binding protein 1)
- cttn (cortactin)
- dbn1 (drebrin 1)
- dbnl (drebrin like)
- dmtn
- dstn
- ehbp1 (EH domain binding protein 1)
- ehbp1l1 (EH domain binding protein 1 like 1)
- espn (espin)
- espnl (espin like)
- fhod1 (formin homology 2 domain containing 1)
- fhod3 (formin-like 3)
- fmnl1 (formin like 1)
- fmnl3 (formin like 3)
- frg1 (FSHD region gene 1)
- gas2 (growth arrest specific 2)
- gas2l1 (growth arrest specific 2 like 1)
- gas2l2 (growth arrest specific 2 like 2)
- gas2l3 (growth arrest specific 2 like 3)
- hcls1 (hematopoietic cell-specific Lyn substrate 1)
- iqgap1 (IQ motif containing GTPase activating protein 1)
- iqgap2 (IQ motif containing GTPase activating protein 2)
- iqgap3 (IQ motif containing GTPase activating protein 3)
- lasp1 (LIM and SH3 protein 1)
- lima1
- limd2 (LIM domain containing 2)
- LOC100494783 (uncharacterized LOC100494783)
- LOC100495638
- LOC100495690 (myosin-16)
- LOC100496364 (coronin-6)
- LOC101731603 (cytospin-A-like)
- LOC101733172 (unconventional myosin-Ig)
- LOC101734770 (mucin-2-like)
- LOC116410963
- marcks (myristoylated alanine-rich protein kinase C substrate)
- MGC76092 (uncharacterized protein MGC76092)
- micall1 (MICAL like 1)
- micall2 (MICAL-like 2)
- mprip (myosin phosphatase Rho interacting protein)
- myh7
- myo10 (myosin 10)
- myo16 (myosin XVI)
- myo18b (myosin 18b)
- myo19 (myosin XIX)
- myo1a (myosin IA)
- myo1c (myosin IC)
- myo1d (myosin ID)
- myo1e (myosin IE, gene 1)
- myo1e.2 (myosin IE, gene 2)
- myo1f (myosin IF)
- myo1h (myosin IH)
- myo5a (myosin VA)
- myo5b (myosin VB)
- myo5c (myosin VC)
- myo9a (myosin 9a)
- myo9b (myosin IXB)
- pof1b
- ppp1r9a (protein phosphatase 1 regulatory subunit 9A)
- ppp1r9al (protein phosphatase 1 regulatory subunit 9A like)
- ppp1r9b (protein phosphatase 1 regulatory subunit 9B)
- sptan1 (spectrin, alpha, non-erythrocytic 1)
- sptb (spectrin beta, erythrocytic)
- sptbn1 (spectrin, beta, non-erythrocytic 1)
- sptbn2 (spectrin, beta, non-erythrocytic 2)
- sptbn4 (spectrin, beta, non-erythrocytic 4)
- sptbn5 (spectrin, beta, non-erythrocytic 5)
- syne3 (spectrin repeat containing, nuclear envelope family member 3)
- tagln (transgelin)
- tagln2 (transgelin 2)
- tpm1 (tropomyosin 1)
- tpm2 (tropomyosin 2)
- tpm3
- tpm4 (tropomyosin 4)
- triobp (TRIO and F-actin binding protein)
- tulp1 (TUB like protein 1)
- twf1
- twf2
- xirp1
- xirp2

GO term: actin filament binding
Binding to an actin filament, also known as F-actin, a helical filamentous polymer of globular G-actin subunits.
Identifier: GO:0051015
Synonyms: F-actin binding
Parent terms: is a actin binding; is a protein-containing complex binding
